Gene list: sa node cell to atrial cardiac muscle cell communication
Species: Homo sapiens
Database: Harmonizome dataset GO Biological Process Annotations
Description: The process that mediates interactions between an SA node cardiomyocyte and its surroundings that contributes to the process of the SA node cardiomyocyte communicating with an atrial cardiomyocyte in cardiac conduction. Encompasses interactions such as signaling or attachment between one cell and another cell, between a cell and an extracellular matrix, or between a cell and any other aspect of its environment. (Gene Ontology, GO_0086070)
Link: http://amigo.geneontology.org/amigo/term/GO:0086070
Set type: biological process
Association: gene-biological process associations from curated gene annotations
Measurement: association by literature curation

Genes (1):
ANK2
